# Walker-Warburg syndrome

Organism: Homo sapiens
Source: Enrichr library Rare Diseases AutoRIF ARCHS4 Predictions
Set type: genes associated with a disease
Resource: https://amp.pharm.mssm.edu/geneshot/

Genes (200):
ARHGEF17, TTYH3, ECE1, C1R, LAMC1, FSCN1, NUCB1, KIF13A, STEAP3, DAG1, DDB1, ABL1, CD151, PDGFRB, CAVIN1, DBN1, HDLBP, CLIC4, BMP1, COL1A2, SDF4, SURF4, TMEM63B, SEC23A, KIRREL1,
PLOD1, KANK2, APP, SDC2, EVC, SLC4A2, ZC3H7B, PTPRK, ACTN1, PARVA, MYO1C, CLPTM1, RUSC2, ADCY6, FBN1, ANKRD52, CTNND1, SH3BP4, SPTAN1, CYFIP1, MAP4, NFE2L1, COL5A2, PXDC1, CD276,
ALDH4A1, VASN, NRP1, NOMO1, TAOK2, EFEMP2, CTNNA1, MAN1B1, COL1A1, COL12A1, RRBP1, TRIO, SLC12A4, BPNT2, HSPG2, NIBAN2, CTIF, LTBP2, MCAM, SYDE1, COL6A2, SPTBN1, ACO1, GPR107, MMP14,
MRC2, TRAM2, APLP2, TNFAIP1, EXT1, NDST1, SLC39A7, VAT1, MEGF8, IL6ST, CHPF, SLC39A14, COL5A1, ITGB1, TPM2, SEC61A1, MXRA8, EHD2, FKBP9, LSS, LOXL2, TEAD1, GALNT2, ITGAV, CTNNB1,
PVR, PTK7, PLXNA1, DOCK1, SH3PXD2A, SERPINH1, FN1, COPG1, TIMP2, GNS, PLXNB2, HEG1, FERMT2, GPC1, ARHGAP35, COL18A1, ADAMTS7, DAPK3, AMOTL1, VCP, TPM4, PTPRS, EXT2, ENG, NID1,
CALU, CDC50A, GNG12, KIF1C, BCAR1, FNDC3B, TSPAN4, SPARC, TNS3, AOX1, RAB11FIP5, CALD1, UBTD1, SAMD4A, DYNC1H1, PLXND1, CRIM1, CNOT12, CKAP4, EIF4G1, JCAD, AFF4, H6PD, LRP1, SEPTIN10,
POFUT2, MYO1B, MXRA7, CANX, KDELR2, ADAM9, SASH1, RAPH1, PTPN21, THBS1, ATRN, PLOD3, TSPAN9, SELENON, SEPTIN11, RPS6KA2, TNPO1, BMPR2, LAMB2, ADGRA2, EXOC7, LAMB1, PTPRM, CALR, MYOF,
HYAL2, EPAS1, SMTN, SCARB2, CDC42BPB, DCHS1, COL4A2, SCARF2, HTRA1, SETD7, CHST3, FLNA, SHC1, PXDN, OSMR, ITGB5, SH3PXD2B, FKBP10, AFAP1, RCN1, LAMP1, FSTL1, ANO6, MPZL1, CHPF2
